GO term: proteolysis
Species: Rattus norvegicus
Database: Gene Ontology annotations
Description: The hydrolysis of proteins into smaller polypeptides and/or amino acids by cleavage of their peptide bonds.
Identifier: GO:0006508
Synonyms: peptidolysis
Parent terms: is a protein metabolic process
Child terms with annotated genes: protein processing (220); membrane protein proteolysis (38); self proteolysis (10)
Aspect: biological process
Evidence codes: IBA biological aspect of ancestor; IC inferred by curator; IDA direct assay; IEA electronic annotation; ISO sequence orthology; ISS sequence or structural similarity; NAS non-traceable author statement; TAS traceable author statement

Genes annotated directly (54):
- Adam17 (ADAM metallopeptidase domain 17): involved in, TAS PMID:15878627; IEA; ISS; ISO
- Adam1a (ADAM metallopeptidase domain 1a): involved in, NAS PMID:9358007; IEA; IBA
- Adamts13 (ADAM metallopeptidase with thrombospondin type 1 motif, 13): acts upstream of or within, ISO | involved in, IEA; IBA; ISO
- Bace1 (beta-secretase 1): acts upstream of or within, ISO | involved in, IEA; ISS; ISO
- Capn1 (calpain 1): acts upstream of or within, ISO | involved in, IDA PMID:22711986; IEA; IBA; ISO
- Capn10 (calpain 10): involved in, NAS PMID:11375982; IEA; IBA; ISO
- Capn2 (calpain 2): involved in, TAS PMID:14976200; IDA PMID:22711986; IEA; IBA; 1 more
- Capn3 (calpain 3): acts upstream of or within, ISO | involved in, TAS PMID:12663060; IDA PMID:18676612; IEA; IBA; 1 more
- Casp2 (caspase 2): involved in, TAS PMID:9427555; IEA
- Casp3 (caspase 3): involved in, IDA PMID:17553422; IEA; IBA; ISO
- Cndp1 (carnosine dipeptidase 1): acts upstream of or within, ISO | involved in, IBA
- Cndp2 (carnosine dipeptidase 2): acts upstream of or within, ISO | involved in, IBA
- Cpd (carboxypeptidase D): involved in, IEA; ISS
- Cpq (carboxypeptidase Q): involved in, IDA PMID:22127294; IBA; IEA; ISO
- Ctsb (cathepsin B): involved in, IDA PMID:12788072; TAS PMID:2986112; IDA PMID:7767785; IEA; 1 more
- Ctsc (cathepsin C): involved in, TAS PMID:12553666; IEA; ISO
- Ctsg (cathepsin G): acts upstream of or within, ISO | involved in, IEA; ISS; ISO
- Ctsk (cathepsin K): involved in, TAS PMID:14585819; TAS PMID:15312243; IDA PMID:21893222; IDA PMID:22576626; 1 more
- Ctsl (cathepsin L): involved in, IDA PMID:12788072; IEA; ISO
- Ctss (cathepsin S): acts upstream of or within, ISO | involved in, IEA; ISO
- Dpp4 (dipeptidylpeptidase 4): involved in, TAS PMID:12031691; IEA; IBA; ISO
- Elane (elastase, neutrophil expressed): acts upstream of or within, ISO | involved in, IEA; IBA; ISO
- Folh1 (folate hydrolase 1): acts upstream of or within, ISO | involved in, ISO
- Htra1 (HtrA serine peptidase 1): involved in, IEA; ISS; IBA; ISO
- Htra3 (HtrA serine peptidase 3): involved in, IEA; ISS; IBA; ISO
- Klk4 (kallikrein-related peptidase 4): involved in, TAS PMID:12489196; IEA
- Lactb (lactamase, beta): involved in, IBA; IEA; ISO
- Lgmn (legumain): acts upstream of or within, ISO | involved in, IEA; ISS; ISO
- Mep1a (meprin A subunit alpha): involved in, NAS PMID:12437103; IEA
- Mep1b (meprin A subunit beta): involved in, NAS PMID:12437103; IEA
- Mmp2 (matrix metallopeptidase 2): involved in, IDA PMID:20110414; IEA; ISO
- Mmp7 (matrix metallopeptidase 7): acts upstream of or within, ISO | involved in, IEA; ISO
- Mmp9 (matrix metallopeptidase 9): involved in, IDA PMID:20110414; IEA; ISS; ISO
- Pappa2 (pappalysin 2): involved in, IBA; IEA; ISO
- Parl (presenilin associated, rhomboid-like): involved in, ISS; ISO
- Pcolce (procollagen C-endopeptidase enhancer): acts upstream of or within, ISO | involved in, IBA
- Pcsk2 (proprotein convertase subtilisin/kexin type 2): acts upstream of or within, ISO | involved in, IEA; ISO
- Pepd (peptidase D): involved in, ISS; IBA; ISO
- Pip (prolactin induced protein): involved in, IBA; ISO
- Pm20d2 (peptidase M20 domain containing 2): acts upstream of or within, IDA PMID:24891507; ISO | involved in, IEA
- Prss2 (protease, serine, 2): involved in, IEA; ISS; IBA
- Prss30 (protease, serine, 30): involved in, IDA PMID:14669991; IEA; IBA
- Rnpep (arginyl aminopeptidase): involved in, IC PMID:9405297; IEA; IBA
- Senp17 (Sumo1/sentrin/SMT3 specific peptidase 17): involved in, TAS PMID:15060002; TAS PMID:9756909; IEA
- Sprtn (SprT-like N-terminal domain): involved in, ISS; IEA; ISO
- Svbp (small vasohibin binding protein): involved in, ISS; ISO
- Thop1 (thimet oligopeptidase 1): involved in, TAS PMID:11177571; IEA
- Tpp1 (tripeptidyl peptidase 1): involved in, IEA; IBA; ISO; ISS PMID:14609438
- Tpsab1 (tryptase alpha/beta 1): acts upstream of or within, ISO | involved in, IEA; IBA; ISO
- Trhde (thyrotropin-releasing hormone degrading enzyme): involved in, TAS PMID:11856362; IEA; IBA
- Tysnd1 (trypsin like peroxisomal matrix peptidase 1): involved in, ISS; IEA; ISO
- Ufsp2 (UFM1-specific peptidase 2): involved in, ISS; IBA; IEA; ISO
- Xpnpep1 (X-prolyl aminopeptidase 1): involved in, IDA PMID:10095056; IEA; ISO
- Xpnpep3 (X-prolyl aminopeptidase 3): involved in, IBA; ISO

Genes annotated directly: involved in, IEA; IBA (82):
1810009J06Rikl, Adam12, Adam15, Adam1b, Adam2, Adam21, Adam22, Adam24, Adam25, Adam26a, Adam29, Adam30, Adam32, Adam34, Adam34l, Adam5, Adam7, Adam8, Adamdec1, Adamts1, Adamts10, Adamts12, Adamts14, Adamts15, Adamts16,
Adamts18, Adamts19, Adamts2, Adamts3, Adamts5, Adamts6, Adamts8, Capn11, Capn12, Capn13, Capn15, Capn5, Capn8, Capn9, Cela1, Cela2a, Cela3b, Cpa1, Cpa2, Cpa3, Cpa4, Cpa6, Cpb2, Cym, Ddi1,
Dnpep, Dpp9, Ermp1, Lap3, Lnpep, LOC102554637, Napsa, Npepl1, Npepps, Nrdc, Nrip2, Nrip3, Pepf, Pgc, Proz, Prss21, Prss2l1, Prss32, Prss34, Prss38, Prss39, Prss3b, Prss3bl1, Prss45, Prss46,
Prss48, Prss54, Tmprss9l1, Tpsg1, Try10, Try5, Yme1l1

Genes annotated directly: involved in, IEA (238):
4930519F16Rikl, Ace, Ace2, Ace3, Adam10, Adam11, Adam18, Adam19, Adam23, Adam28, Adam3, Adam33, Adam4, Adam6, Adam9, Adamts17, Adgb, Aebp1, Afg3l1, Agbl1, Agbl2, Agbl3, Agbl4, Agbl5, Agtpbp1,
Amz1, Amz2, Anpep, Aph1a, Aph1b, Aph1bl2, Asprv1, Astl, Bace2, Blmh, C1r, C1rl, C1s, C2, Casp12, Casp14, Casp4, Casp9, Cfb, Cfd, Cflar, Cirop, Cma1, Corin, Cpa5,
Cpe, Cpm, Cpn1, Cpvl, Cpz, Ctrl, Cts7, Cts7l1, Cts7l2, Cts8, Cts8l1, Ctsf, Ctsj, Ctsll3, Ctsm, Ctsml1, Ctso, Ctsq, Ctsql1, Ctsql2, Ctsr, Ctsrl1, Ctsw, Ddi2, Dhh,
Dpep1, Dpep2, Dpp10, Dpp3l1, Dpp6, Dpp7, Dpp8, Ece1, Ece2, Ecel1, Enpep, ENSRNOG00000066972, ENSRNOG00000069479, Espl1, F11, Furin, Gzma, Gzmb, Gzmbl1, Gzmbl3, Gzmc, Gzmf, Gzmfl1, Gzmk, Gzmm,
Gzmn, Hgf, Hgfac, Ihh, Immp1l, Immp2l, Kel, Klk1, Klk10, Klk11, Klk13, Klk15, Klk1b3, Klk1c12, Klk1c2, Klk1c3, Klk1c4, Klk1c6, Klk1c8, Klk1c9, Klk5, Klk5l1, Klk6, Klk7, Klk8,
Klk9, Lmln, LOC102553861, LOC120102396, LOC120102398, LOC134481969, LOC134481973, LOC134482223, LOC134482224, LOC134482225, LOC134482226, LOC135146687, Lonp2, Lta4h, Lvrn, Mbtps2, Mcpt1, Mcpt10, Mcpt1l1, Mcpt1l3, Mcpt3, Mcpt4, Mcpt4l1, Mcpt8, Mcpt8l2,
Mcpt8l3, Mcpt9, Metap1, Metap1d, Metap2, Mipep, Mmp10, Mmp11, Mmp15, Mmp17, Mmp19, Mmp1b, Mmp20, Mmp21, Mmp23, Mmp25, Mmp27, Mmp28, Mst1, Nln, Oma1, Ovch2, Pamr1, Pcsk1, Pcsk4,
Pcsk5, Pcsk6, Pcsk7, Pcsk9, Pgpep1, Pgpep1l, Pigk, Plau, Pmpca, Pmpcb, Potec, Prcp, Prep, Prepl, Prss16, Prss23, Prss27, Prss36, Prss37, Prss40, Prss41, Prss42, Prss44, Prss51, Prss52,
Prss53, Prss55, Prss58, Prss59, Prss8, Psmd8, Rbp3, Scpep1, Scrn1, Scrn2, Scrn3, Senp1, Senp18, Senp2, Senp3, Senp5, Senp5l1, Senp6, Senp7, Senp8, Spg7, Testin, Tinag, Tll1, Tll2,
Tmprss11a, Tmprss11b, Tmprss11f, Tmprss11g, Tmprss12, Tmprss13, Tmprss15, Tmprss3, Tmprss6, Tpp2, Uqcrc2, Vch, Zmpste24

Genes annotated directly: involved in, IEA; ISO (51):
- Acr (acrosin)
- Afg3l2 (AFG3 like matrix AAA peptidase subunit 2)
- Apeh (acylaminoacyl-peptide hydrolase)
- Atg4d (autophagy related 4D, cysteine peptidase)
- Bmp1 (bone morphogenetic protein 1)
- Capn7 (calpain 7)
- Casp1 (caspase 1)
- Casp6 (caspase 6)
- Casp7 (caspase 7)
- Casp8 (caspase 8)
- Cfi (complement factor I)
- Clpp (caseinolytic mitochondrial matrix peptidase proteolytic subunit)
- Colec10 (collectin subfamily member 10)
- Ctsa (cathepsin A)
- Ctsh (cathepsin H)
- Ctsz (cathepsin Z)
- Dpp3 (dipeptidylpeptidase 3)
- F12 (coagulation factor XII)
- F2 (coagulation factor II, thrombin)
- F7 (coagulation factor VII)
- Fap (fibroblast activation protein, alpha)
- Fcnb (ficolin B)
- Klk12 (kallikrein related-peptidase 12)
- Klk14 (kallikrein related-peptidase 14)
- Klk1c10 (kallikrein 1-related peptidase C10)
- Klkb1 (kallikrein B1)
- Malt1 (MALT1 paracaspase)
- Masp1 (MBL associated serine protease 1)
- Masp2 (MBL associated serine protease 2)
- Mme (membrane metallo-endopeptidase)
- Mmel1 (membrane metallo-endopeptidase-like 1)
- Mmp12 (matrix metallopeptidase 12)
- Mmp13 (matrix metallopeptidase 13)
- Mmp14 (matrix metallopeptidase 14)
- Mmp16 (matrix metallopeptidase 16)
- Mmp3 (matrix metallopeptidase 3)
- Phex (phosphate regulating endopeptidase X-linked)
- Pitrm1 (pitrilysin metallopeptidase 1)
- Prss22 (serine protease 22)
- Prss50 (serine protease 50)
- Prtn3 (proteinase 3)
- Ren (renin)
- St14 (ST14 transmembrane serine protease matriptase)
- Tmprss11c (transmembrane protease, serine 11C)
- Tmprss11d (transmembrane serine protease 11D)
- Tmprss11e (transmembrane serine protease 11E)
- Tmprss2 (transmembrane serine protease 2)
- Tmprss4 (transmembrane serine protease 4)
- Tmprss5 (transmembrane serine protease 5)
- Tmprss7 (transmembrane serine protease 7)
- Vash1 (vasohibin 1)

Genes annotated directly: acts upstream of or within, ISO | involved in, IEA; IBA (10):
- Adamts20 (ADAM metallopeptidase with thrombospondin type 1 motif, 20)
- Prss29 (serine protease 29)
- Adamts9 (ADAM metallopeptidase with thrombospondin type 1 motif, 9)
- Adamts7 (ADAM metallopeptidase with thrombospondin type 1 motif, 7)
- Cpb1 (carboxypeptidase B1)
- Ctrb1 (chymotrypsinogen B1)
- Adamts4 (ADAM metallopeptidase with thrombospondin type 1 motif, 4)
- Erap1 (endoplasmic reticulum aminopeptidase 1)
- Ctrc (chymotrypsin C)
- Habp2 (hyaluronan binding protein 2)

Genes annotated directly: involved in, IEA; ISS; ISO (6):
- F9 (coagulation factor IX)
- Hpn (hepsin)
- Mbtps1 (membrane-bound transcription factor peptidase, site 1)
- Mmp24 (matrix metallopeptidase 24)
- Mmp8 (matrix metallopeptidase 8)
- Prss57 (serine protease 57)

Genes annotated directly: involved in, ISO (24):
Atg4a, Atg4b, Atg4c, C3, Capns1, Cd46, Cfh, Clpx, Colec11, Cpne1, Endou, F3, F5, F8, Fam111a, Ggt1, Ggt5, Mbl2, Mmp1, Spcs3, Tasp1, Tbl1x, Trabd2b, Vash2

Genes annotated directly: involved in, IBA (4):
Prrg2, Prrg3, Sval1, Sval2

Genes annotated directly: acts upstream of or within, ISO | involved in, IEA (5):
- Lonp1 (lon peptidase 1, mitochondrial)
- Plat (plasminogen activator, tissue type)
- Dpep3 (dipeptidase 3)
- Tmprss9 (transmembrane serine protease 9)
- Prss12 (serine protease 12)

Genes annotated directly: acts upstream of or within, ISO (5):
Naalad2 Dld Psmb11 Cwh43 Psmb5

Genes annotated directly: involved in, IEA; IBA; ISO (14):
- Ctsd (cathepsin D)
- Tpsb2 (tryptase beta 2)
- Proc (protein C, inactivator of coagulation factors Va and VIIIa)
- Rnpepl1 (arginyl aminopeptidase like 1)
- Prss33 (serine protease 33)
- Prss56 (serine protease 56)
- Htra2 (HtrA serine peptidase 2)
- F10 (coagulation factor X)
- Ctse (cathepsin E)
- Plg (plasminogen)
- Ide (insulin degrading enzyme)
- Htra4 (HtrA serine peptidase 4)
- Prss1 (serine protease 1)
- Prss3 (serine protease 3)

Shown not to apply (4):
- Capn6 (calpain 6): involved in, IBA
- Cpxm1 (carboxypeptidase X (M14 family), member 1): acts upstream of or within, ISO
- Cpxm2 (carboxypeptidase X (M14 family), member 2): acts upstream of or within, ISO
- Tinagl1 (tubulointerstitial nephritis antigen-like 1): involved in, ISO

Further genes annotated to more specific terms (86):
- Sec11a (SEC11 homolog A, signal peptidase complex subunit)
- Ins2 (insulin 2)
- Gli3 (GLI family zinc finger 3)
- Parp1 (poly (ADP-ribose) polymerase 1)
- Cstl1 (cystatin-like 1)
- C2cd3 (C2 domain containing 3 centriole elongation regulator)
- Fxn (frataxin)
- Myrfl (myelin regulatory factor-like)
- Atp23 (ATP23 metallopeptidase and ATP synthase assembly factor homolog)
- Ift172 (intraflagellar transport 172)
- Mafb (MAF bZIP transcription factor B)
- Usp17l8 (ubiquitin specific peptidase 17 like family member 8)
- Myc (MYC proto-oncogene, bHLH transcription factor)
- Rbmxl1 (Rbmx like 1)
- Rhbdd1 (rhomboid domain containing 1)
- Ret (ret proto-oncogene)
- Dag1 (dystroglycan 1)
- Myrf (myelin regulatory factor)
- H2bc1 (H2B clustered histone 1)
- Apoh (apolipoprotein H)
- Usp17la (ubiquitin specific peptidase 17-like A)
- Sppl2c (signal peptide peptidase like 2C)
- Usp17la2 (ubiquitin specific peptidase 17-like a2)
- Sec11c (SEC11 homolog C, signal peptidase complex subunit)
- Ogt (O-linked N-acetylglucosamine (GlcNAc) transferase)
- Pthlh (parathyroid hormone-like hormone)
- Plaur (plasminogen activator, urokinase receptor)
- Psenen (presenilin enhancer gamma secretase subunit)
- Wdr72 (WD repeat domain 72)
- Cuzd1 (CUB and zona pellucida-like domains 1)
- P2rx7 (purinergic receptor P2X 7)
- Rce1 (Ras converting CAAX endopeptidase 1)
- Pisd (phosphatidylserine decarboxylase)
- P4hb (prolyl 4-hydroxylase subunit beta)
- Sppl2a (signal peptide peptidase-like 2A)
- Spcs1 (signal peptidase complex subunit 1)
- Hm13 (histocompatibility minor 13)
- Pcsk1n (proprotein convertase subtilisin/kexin type 1 inhibitor)
- Slc39a13 (solute carrier family 39 member 13)
- Sppl2b (signal peptide peptidase-like 2B)
- Ptch1 (patched 1)
- Atp6ap2 (ATPase H+ transporting accessory protein 2)
- Pidd1 (p53-induced death domain protein 1)
- Ero1b (endoplasmic reticulum oxidoreductase 1 beta)
- Usp17lh (ubiquitin specific peptidase 17 like H)
- Scg5 (secretogranin V)
- Hid1 (HID1 domain containing)
- Cln3 (CLN3 lysosomal/endosomal transmembrane protein, battenin)
- Btrc (beta-transducin repeat containing E3 ubiquitin protein ligase)
- Psen1 (presenilin 1)
- Ppp2r5c (protein phosphatase 2, regulatory subunit B', gamma)
- Pik3c3 (phosphatidylinositol 3-kinase, catalytic subunit type 3)
- Ncstn (nicastrin)
- Naglu (N-acetyl-alpha-glucosaminidase)
- Comp (cartilage oligomeric matrix protein)
- Actmap (actin maturation protease)
- Prkcq (protein kinase C, theta)
- Adgrv1 (adhesion G protein-coupled receptor V1)
- Rbmx (RNA binding motif protein, X-linked)
- Hp (haptoglobin)
- Sde2 (spliceosome associated SDE2)
- Yipf5 (Yip1 domain family, member 5)
- Myh9 (myosin, heavy chain 9)
- Psen2 (presenilin 2)
- Tgfb1 (transforming growth factor, beta 1)
- Nlrp1a (NLR family, pyrin domain containing 1A)
- Fkrp (fukutin related protein)
- Fga (fibrinogen alpha chain)
- Ca14 (carbonic anhydrase 14)
- Fgg (fibrinogen gamma chain)
- Cplane2 (ciliogenesis and planar polarity effector complex subunit 2)
- Spcs2 (signal peptidase complex subunit 2)
- Hjv (hemojuvelin BMP co-receptor)
- Disp1 (dispatched RND transporter family member 1)
- Stoml2 (stomatin like 2)
- Dync2h1 (dynein cytoplasmic 2 heavy chain 1)
- Shh (sonic hedgehog signaling molecule)
- Ca10 (carbonic anhydrase 10)
- Pgk1 (phosphoglycerate kinase 1)
- Sppl3 (signal peptide peptidase like 3)
- Slc30a8 (solute carrier family 30 member 8)
- Tm2d3 (TM2 domain containing 3)
- Dhcr24 (24-dehydrocholesterol reductase)
- Srgn (serglycin)
- Fgb (fibrinogen beta chain)
- Vsir (V-set immunoregulatory receptor)
